# hydrolethalus syndrome 1

Organism: Homo sapiens
Source: Alliance of Genome Resources disease annotations
Evidence codes: IAGP association of genotype and phenotype

A hydrolethalus syndrome that has material basis in homozygous or compound heterozygous mutation in the HYLS1 gene on chromosome 11q24.2.

Associated genes (1):
- HYLS1 (HYLS1 centriolar and ciliogenesis associated): implicated, IAGP

Identifier: DOID:0111355
Synonyms: HLS1; HYLS1-RELATED CONDITION
Parent terms: is a hydrolethalus syndrome
